Organism: Rattus norvegicus
Source: miEAA, GO Annotations indirect mature

microRNAs (13):
rno-miR-142-5p rno-miR-140-5p rno-miR-193b-3p rno-miR-21-5p rno-miR-138-5p rno-miR-132-3p rno-miR-34a-5p rno-miR-1-3p rno-miR-200a-3p rno-miR-93-5p rno-miR-203a-3p rno-miR-199a-5p rno-miR-9a-5p

microRNA set: fibrillar center (GO:0001650)
